NCIH1915
Homo sapiens, Harmonizome dataset CCLE Cell Line Gene CNV Profiles

Human non-small cell lung cancer cell line. (BRENDA Tissue and Enzyme Source Ontology, BTO_0004426)

Set type: cell line
Association: gene-cell line associations by copy number variation of gene across cell lines
Measurement: copy number variation by microarray

High copy number (1630):
DNAJC10, GRB14, FRZB, C22orf23, SLC38A11, SNORA70F, DUSP19, MICALL1, NUP35, A1CF, ASAH2B, B3GALT1, STK39, SCN7A, XIRP2, SCN3A, TTC21B-AS1, LOC100506124, TTC21B, SCN1A, GALNT3, CSRNP3, MIR605, CSTF2T, IL31RA,
IL6ST, C2orf66, GTF3C3, MOB4, HSPD1, HSPE1-MOB4, HSPE1, COQ10B, SF3B1, PGAP1, DKK1, PRKG1-AS1, BACC1, BCL6B, MIR497, RNASEK, MIR195, SLC16A13, ALOX12, LOC100506713, RNASEK-C17orf49, MIR497HG, EPB41L5, TMEM185B, TMEM37,
SPHKAP, CFAP221, PTPN4, RALB, SCTR, RNU4ATAC, TFCP2L1, CLASP1, LINC01101, DBI, STEAP3, C2orf76, TMEM177, INHBB, C1QL2, GLI2, SCN2A, PDCD1, RTP5, TRDN, MSTN, AKAP19, DNAJB4, GIPC2, ABCD3,
TSN, NIFK, NIFK-AS1, AOX1, KCTD18, LOC100507140, BZW1, SGO2, AOX2P, SPATS2L, DPP10-AS1, ASB17, FUBP1, NEXN, MIGA1, SATB2-AS1, MAIP1, TYW5, C2orf69, FTCDNL1, TNNT3, SGMS1, RIC3, TUB, LMO1,
EIF3F, NLRP10, OR10A6, OR10A3, ANKRD44, ERICH3, AKR1C2, MSH4, SNORD45A, SNORD45C, LHX8, RABGGTB, SNORD45B, ACADM, AKR1C1, COBLL1, KCNQ1DN, KCNQ1OT1, TRPM5, CD81, TSSC4, MRPL23, H19, MIR675, MRPL23-AS1,
CTSD, IFITM10, SYT8, TNNI2, CCDC74A, LINC01120, RAB6D, KCNQ1, NABP1, CAVIN2, INPP1, GLS, PCGEM1, STAT4, TMEFF2, HIBCH, LINC03124, CDRT15P3, MIR4784, LOC150776, TSPAN32, ASCL2, C11orf21, SNORA30, SRCAP,
FPGT, PRKG1, FRG2B, PHKG2, RNF40, CFAP119, OR52I2, OR52I1, TRIM68, OR51G2, OR51G1, OR51F2, OR52R1, OR51S1, OR51F1, PIGK, OR52K1, LOC100499194, MIR4782, ACTR3, OR52K2, LINC01191, SLC35F5, OR56A1, OR51T1,
OR52M1, KIFBP, DDX21, SNORD98, CCAR1, DDX50, TET1, OR51A7, USP33, UBQLN3, UBQLNL, OR52H1, OR52B6, OR5P3, OR5E1P, LOC283299, FAM168B, PLEKHB2, OR56B1, OR52A1, OR52A5, OR51B6, OR51B2, OR51M1, OR52N4,
OR51B4, OR51Q1, OR51I1, HBBP1, HBD, HBE1, OR51V1, HBB, TRIM34, TRIM5, TRIM22, OR52D1, OR52E2, IFI44, IFI44L, ADGRL2, GLYATL1, VPS26A, MMP26, OR51L1, OR52J3, MIR663B, SATB2, MARS2, ANKRD30BL,
RFTN2, UOX, SAMD13, DNASE2B, PLCL1, FAM99A, RBMXL2, ZNF214, NLRP14, RRP8, TIMM10B, DNHD1, OR6A2, OR2AG1, OR10A2, OR10A4, ILK, ARFIP2, OR2D2, TAF10, SMPD1, MRPL17, APBB1, OR2AG2, CDKN1C,
DCHS1, TPP1, GVINP1, HPX, OR10A5, PHLDA2, NAP1L4, CARS1, SNORA54, SLC67A1-AS, SLC67A1, MZT2A, PRKACB, TTLL7, CCDC74B, MED15P9, FAM138B, GLYATL2, FAM99B, CNTF, GLYAT, ZFP91, ZFP91-CNTF, FOXD4L1, CLCA4,
ADGRL4, SLC44A5, OR5B3, OR5B2, OR5B12, OR5B21, MIR4298, LPXN, GNG5, RPF1, LYPD1, CTBS, SCN9A, LINC01555, LSP1, LOC401010, PTGFR, BET1L, LOC728323, CIMAP1A, NEMP2, MFSD6, STAT1, ZNF93, ZNF253,
MRGPRG, MRGPRE, MRGPRG-AS1, ZNHIT6, CCN1, OSBPL5, RIC8A, ODF2L, CLCA2, SIGIRR, PKP3, COL24A1, ANO9, NLRP6, PGGHG, IFITM5, IFITM2, IFITM3, IFITM1, SYT9, OLFML1, KRTAP5-6, CALY, FUOM, PRAP1,
NEGR1, OR7E12P, ZNF195, ANXA2P3, SIRT3, CLCA1, HERC4, SIRT1, PBLD, HNRNPH3, ATOH7, RUFY2, DNA2, SLC25A16, MCOLN2, LPAR3, ST6GALNAC3, NAV2-AS5, NAV2-AS4, MIR4486, MRGPRX2, ZDHHC13, CSRP3, E2F8, SRGN,
OR52L1, OR56A4, SNORA3A, RPL27A, SNORA3B, TRIM66, LMO4, ZZZ3, TMEM9B, AKIP1, NRIP3, C11orf16, LINC01140, ASCL3, HS2ST1, SPRN, SH3GLB1, STOX1, LOC646626, BCL10, GPR148, AMER3, ST6GALNAC5, PGD, ARHGEF4,
OVCH2, CYB5R2, CYP4F30P, HBG2, PTPN5, RNU5D-1, RNU5E-1, OR51I2, AK5, SELENOF, OR51E2, OR51D1, OR51E1, CNGA4, C11orf42, FHIP1B, OR52B2, OR52W1, ZNF215, CLCA3P, OR2D3, TRIM3, CAVIN3, POTEE, LOC440910,
OR56B4, ZNG1B, GBP3, FAR2P2, ART5, WASH2P, DDX11L2, CHRNA10, ART1, KRTAP5-AS1, KRTAP5-4, KRTAP5-1, KRTAP5-2, DUSP8, TYW3, SSX2IP, FGF1, MYOD1, SERGEF, KCNC1, SLC29A3, MYO1B, NAB1, TMEM72-AS1, SCT,
DRD4, CDHR5, PLPPR5, MIR3944, ECHS1, PAOX, RHOG, PGAP2, MIR4687, RNH1, NUP98, IRF7, MIR210, MIR210HG, HRAS, RASSF7, LRRC56, LMNTD2, B4GALNT4, NCKAP1, PSMD13, PTDSS2, DENND2B, DNAJC12, MIR4423,
MCOLN3, SYDE2, DNAI3, SNORA23, IPO7, HBG1, ADM, SNX7, PPFIBP2, MYPN, KCNJ11, ABCC8, NCR3LG1, USH1C, C1orf52, KRTAP5-5, OR52E6, OR52N2, DBX1, MIR4694, LOC100126784, TRIM21, OR56A3, OR56A5, C11orf40,
RABL2A, LRP1B, PIK3C2A, OR7E14P, RPS13, C11orf58, LINC01364, SCUBE2, KRT8P41, MIR5691, STK33, POTEF, MIR137, MIR2682, MIR137HG, KRTAP5-3, SGPL1, PCBD1, PRF1, TMEM86A, HPS5, MRGPRX4, LOC494141, SAA2-SAA4, SAA4,
SAA2, LDHC, SAA1, UEVLD, SPTY2D1, TSG101, MISFA, LDHAL6A, MRGPRX3, SAA3P, SUPV3L1, LDHA, GTF2H1, HK1, TACR2, UNC5B-AS1, UNC5B, TSSC2, FANCF, SLC17A6, ANO5, LOC729987, DEAF1, SLC71A1, SLC35A3,
SASS6, DBT, AGL, TPH1, DNAJA1P5, OLFM3, OR51B5, BOLL, HKDC1, TUBA3D, LRRC39, TRMT13, LYVE1, MTRNR2L8, MIR4485, RNF141, AMPD3, FST, PLEKHA7, DENND5A, MIR4437, TUBA3E, MZT2B, SMPD4, IMP4,
VMA22, PTPN18, ZNF143, LOC644656, RAB6C-AS1, RAB6C, LOC389033, BRSK2, TOLLIP-DT, MUC2, MUC5B, TOLLIP, CFLAR-AS1, MUC6, CFLAR, NDUFB3, HYCC2, TSPAN14, CTR9, SNORD97, EIF4G2, SPOCK2, ANAPC16, DNAJB12, ZBED5,
ZBED5-AS1, LOC100129138, SMG6, UBE2D1, TFAM, CISD1, FAM133CP, CEND1, PIDD1, SLC25A22, CD151, RPLP2, POLR2L, CRACR2B, SNORA52, PNPLA2, TSPAN4, TMEM80, EPS8L2, LOC171391, CHID1, GATD1, AP2A2, MTRNR2L5, TALDO1,
LOC143666, PHRF1, COL13A1, MIR5698, PALMD, MICAL2, NUCB2, FLJ31662, GBP7, GBP1, GBP2, VSIR, CHST3, PSAP, NODAL, LRRC20, EIF4EBP2, C10orf105, TBATA, ADD2, IGSF22, SAAL1, RRM1, STIM1, OR5P2,
WEE1, LOC100506082, CSNK2A3, CDH23, OR52B4, MIR553, RTCA, GTF2B, RBMXL1, KYAT3, PKN2, MRLN, SLC16A9, PALD1, EXTL2, DPH5, S1PR1, SLC30A7, CCDC179, SVIP, NDUFS4, IRAG1-AS1, GAS2, IRAG1, TMEM41B,
HTATIP2, TRPC2, SLC6A5, SH2D4B, DYDC2, DYDC1, MAT1A, PRXL2A, IPMK, NEUROG3, FAM13C, ASCC1, PHYHIPL, DDIT4, MIR4676, MICU1, PLA2G12B, OIT3, MIR4686, TH, IGF2, INS-IGF2, MIR483, INS, IGF2-AS,
DNAJC9-AS1, ANXA7, CFAP70, MRPS16, DNAJC9, MSS51, ECD, NUDT13, FAM149B1, GBP4, PPP3CB, NPFFR1, ATP11A, VCAM1, GPR88, LINC01349, TYSND1, AIFM2, SAR1A, AP3M1, FAM241B, LINC01553, CDK1, CCDC6, COPB1,
RWDD3, CALCB, PSMA1, TLCD4, LRRTM3, LOC100507205, TMEM26, TSPAN15, MIR3924, RNPC3, LOC440028, PTH, F3, SBF2-AS1, RTKN2, NEUROD1, PPP1R1C, ITGA4, ITPRID2, PRMT3, TNNI3K, FPGT-TNNI3K, P4HA1, CRYZ, NBPF6,
INSC, VCL, PPA1, PLAU, C10orf55, TMEM254, TMEM254-AS1, PLAC9, LOC100129620, ANXA11, COL11A1, POFUT4, USP54, SEC24C, CHCHD1, GLUD1P3, BMS1P4, ZSWIM8-AS1, NDST2, ZSWIM8, CHRNA1, WIPF1, KCNMA1, CHN1, ALG14,
MGC27382, SYCE1, SPRNP1, MACROH2A2, PCDH15, EGR2, ADO, PELO, C1orf146, BTBD8, RPAP2, GLMN, EPHX4, BRDT, CDC14A, LOC642361, SWAP70, JMJD1C-AS1, MIR1296, AGAP5, MYOZ1, SYNPO2L, CALCA, CYP2R1, PTBP2,
PDE3B, RHOBTB1, CABCOCO1, MOCS2, LOC257396, PLPPR4, MIR4299, HNRNPKP3, ZNF503-AS2, ZNF503, ZNF503-AS1, RRAS2, API5, SOX6, OR52E8, DPYD-AS1, PDE1A, MBL1P, SFTPD, LOC100288974, EVX2, HOXD13, ARID5B, MCU, OR52E4,
NRBF2, HENMT1, BICC1, EEIG2, LRRC8C-DT, LRRC8C, GEMIN8P4, LRRC8D, BCYRN1, GBP5, GBP1P1, LRRC8B, GBP6, LINC00857, SYT13, LINC00856, SCART1, COMTD1, VDAC2, RPS24, POLR3A, CAMK2G, RAB1A, ATF2, MIR933,
ATP5MC3, CNN3, LOC729970, CYP2E1, DLG5-AS1, DLG5, SNORD21, VAV3-AS1, NUDT4B, LOC100131564, DR1, ITGA1, TMED5, CCDC18, GFI1, ARHGAP29, UBE2E3, EVI5, MIR760, GCLM, TLCD4-RWDD3, ABCA4, BTBD10, BMAL1, REEP3,
ANK3, LNPK, LINC01116, MIR1246, SPON1, ZWINT, ITGA2, MTF2, MIR129-2, FAR1, TTC17, GPR155, SEC14L1P1, ALKBH3-AS1, ALKBH3, SLC25A24, GALNT18, AKR7A2P1, NBPF4, HOXD4, HOXD1, HOXD3, MIR10B, HAGLR, MTX2,
HOXD8, HOXD9, HOXD-AS2, HOXD12, HOXD10, HOXD11, LOC221122, TP53I11, CHST1, CERKL, FNDC7, PRPF38B, NCKAP5, ZNF326, SCRN3, CIRSR, SP9, LINC01305, SP3, ZMIZ1-AS1, ZCCHC24, PPIF, CCKBR, TSPAN18, DUSP13B,
DUSP29, SAMD8, KAT6B, SFTPA2, SLC44A3, RPL5, SNORA66, FRRS1, LOC100129046, FNBP1L, DIPK1A, BCAR3, BARHL2, ZNF644, HFM1, PRDM11, RNU6-16P, IFT70A, IFT70B, DNTTIP2, LOC100507384, HSP90B3P, CDC7, FSHB, MIR670,
SLC16A1, PRMT6, C11orf96, ALX4, ACCSL, MIR4439, LRIG2, SBF2, MTG1, OLA1, TRIM49, RAPGEF4, JMJD1C, OSBPL6, RBM45, ZMIZ1, LOC441601, SEZ6L, CD82, WNT2B, MIR4256, KCNA4, MIR610, KIF18A, LOC646813,
OR4C13, ST7L, ADK, LINC02716, ARL14EP, KCNE4, LINC01160, CEPT1, DRAM2, WDR77, C1orf162, ACCS, EXT2, BDNF, CAPZA1, TAFA3, RHOC, MOV10, PPM1J, LOC643441, PARVA, TGFBR3, SPATA42, STXBP3, AKNAD1,
CDCA7, WDFY1, SCG2, MAP3K20, MAP3K20-AS1, MRPL44, AP1S3, SERPINE2, FAM124B, ZNF365, CD53, LRIF1, LRP4-AS1, LRP4, SNORD67, KCNA3, GSTM4, DKK3, NAV2, FAR2P1, PDE11A, HNRNPA3, LOC100130691, MIR3128, NFE2L2,
AGPS, DENND2D, CHI3L2, PGBP, CIMAP3, OVGP1, SLC35C1, INKA2, GPSM2, INKA2-AS1, DDX20, TAF13, HSD17B12, TMEM167B, RAP1A, WDR47, ATP5PB, MPPED2, ACTG1P4, CUL3, CPNE8, SCARNA2, CFAP276, OR4C12, EIF3M,
NELL1, AMY2B, MIR5582, KCNA10, KCNA2, CYMP, PROK1, SLC16A4, LAMTOR5, LOC440600, RBM15, DPYD, KCNC4, LUZP2, METTL15, NTNG1, WT1-AS, LINC00958, USP47, RASSF10, DCDC1, FREY1, MAPK8IP1, CRY2, PEX16,
LARGE2, PHF21A, RCN1, GPR61, AMIGO1, SYPL2, CYB561D1, ATXN7L2, GNAI3, PSMA5, USP40, ELAPOR1, GNAT2, MIR197, PAX6, IMMP1L, ATXN7, MIR548F2, DNAJC24, CTNNA3, SGPP2, PSMD6-AS2, PRICKLE2-AS2, LINC00994, PRICKLE2-AS1,
AMPD2, MSL3B, HJURP, UGT1A1, LOC100286922, LIN7C, BDNF-AS, ELP4, TEAD1, SAG, DGKD, ARL4C, VAV3, EPHA4, CREB3L1, WT1, SORT1, MYBPHL, CELSR2, PSRC1, SARS1, TBX2, LRRIQ3, CHRM4, DGKZ,
MIR4688, MDK, MIR3160-1, MIR3160-2, PAX6-AS1, FARSB, MRC1, SPP2, CKAP5, RFNG, CLCC1, PSMD6, CSF1, ARFGAP2, PACSIN3, CCDC73, PRRG4, PRICKLE2, LINC02875, ACSL3, NACA2, TBC1D3P2, FOLH1, CCDC34, LGR4,
OR4S1, HARBI1, SLC6A17, MYADML2, ASPSCR1, NOTUM, STRA13, MAFG, SIRT7, PYCR1, MAFG-AS1, PCYT2, NPB, DNAJB3P, UGT1A3, EIF5AL1, MARCHF10, NPTX1, MOGAT1, HPSE2, CEP131, NDUFAF8, TEPSIN, TANC2, BAIAP2,
P4HB, ALYREF, ARHGDIA, PPP1R27, GCGR, MCRIP1, ADAMTS14, ENDOV, MIR4730, LRRC45, DCXR, RAC3, FASN, TEX19, GPS1, DUS1L, CD7, SECTM1, LOC100507351, SLC39A13, RAPSN, PSMC3, CELF1, MTCH2, GSTM3,
EPS8L3, AHCYL1, STRIP1, ALX3, UBL4B, TEKT4, LOC442028, MAL, MRPS5, SNHG20, SCARNA16, INTS2, TBX4, MIR4316, SPI1, MYBPC3, DDB2, NR1H3, ACP2, MADD, MGAT5B, ATG13, TRIM64C, ZNF408, OR4C3,
CSTPP1, AMBRA1, F2, RPS6KB1, UBALD2, ANAPC11, FLJ45079, UGT1A9, UGT1A4, UGT1A5, UGT1A6, UGT1A7, UGT1A10, AGAP4, CHMP6, BAIAP2-DT, SPHK1, TMEM105, LINC00482, SLC38A10, KCND3, SLC25A10, MRPL12, MIR338, MIR1250,
MIR657, MIR3065, WBP2, UNC13D, TRIM47, TRIM65, MRPL38, MIR3186, QRICH2, CCDC140, LOC100294362, RNF213, PTPMT1, KBTBD4, FAM180B, NDUFS3, C1QTNF4, ZNF514, ZNF2, PROM2, FBF1, SGSH, SLC26A11, ZACN, EXOC7,
FAM95A, ACKR3, ANKRD20A8P, MED13, QSER1, AGBL2, FNBP4, MIR636, METTL23, SRSF2, UGT1A8, ARHGAP1, MIR4740, EFCAB3, BRIP1, BBOX1, ARL16, FIBIN, HGS, TSPAN10, PDE6G, OXLD1, CCDC137, MUC15, SLC5A12,
RNF157-AS1, PRPSAP1, TRIM49B, TRIM51G, MRC2, OR4B1, OR4X1, OR4X2, CTTNBP2NL, TRPM8, AANAT, LMO2, GBX2, FOXJ1, CHIAP2, PAX3, ZRANB3, SOCS3, RNF157, CDK3, GALR2, DRC11, DEPDC7, NUP160, TLK2,
JMJD6, VMP1, C11orf91, CD59, ACTG1, ST6GALNAC1, SNORD1A, SNORD1B, ST6GALNAC2, MFSD11, GSTM5, MNX1, MNX1-AS1, NOM1, LMBR1, UBE2O, SEC14L1, PRCD, CYGB, SNORD1C, SNHG16, OR4C45, BEND3P3, LOC100507600, MCM6,
LCT, CXCR4, DARS1, ASB18, ENGASE, LGALS3BP, CANT1, PANTR1, AGAP1, RHBDF2, RAB3GAP1, MIR21, MAP3K19, ADORA3, DOC2B, NRG3, METTL2A, TEN1-CDK3, TEN1, ACOX1, ZNF280A, ZNF280B, FBXO3, NPLOC4, MXRA7,
DDAH1, ZFAND4, CSTF3-DT, MIR4738, UNK, H3-3B, SH3BP4, TMC6, TMC8, BIRC5, TMEM235, IL40, TK1, AFMID, SYNGR2, OR13A1, TNRC6C, SRP68, EVPL, RBM44, LRRFIP1, ALOX5, CXCL12, FSCN2, UBXN4,
FAAP100, GAA, EIF4A3, C1QTNF1-AS1, C1QTNF1, LOC440040, OR4A47, CHIA, KIAA1549L, NAT10, MIR4739, ACMSD, CCNT2, CCNT2-AS1, PGS1, CARD14, MIR128-1, MARCHF8, COL6A3, LINC00294, TCP11L1, GALK1, CSTF3, MIR3156-1, LOC653486,
RAMP1, SULT1C3, CAPRIN1, BCAS3, RAG1, RAG2, IFTAP, MLPH, LIMS1, ACOXL, CAT, PRLH, RAB17, TRAF6, HNRNPA3P1, LOC100130539, WASHC2C, CEP295NL, TIMP2, ABTB2, ZNF485, ZNF32-AS3, ZNF32-AS2, ZNF32-AS1, ZNF32,
SLC5A7, ENPP7, CCDC57, GPR39, COPS8, DNAH17, TINCR, PTPRJ, BCL2L11, LINC00840, LINC00619, SH2D3A, LOC100506388, GPR108, TRIP10, ANO3, VPREB1, COMMD9, UBE2F, SAFB2, RPL13AP5, ANKRD30BP3, ZC3H8, ZC3H6, RGPD8,
FBLN7, SULT1C2, SULT1C4, SULT1C5P, TMEM273, FAM170B-AS1, FAM170B, MIR4294, VSTM4, PRR5L, UBE2F-SCLY, SCLY, ELF5, LIAT1, CCDC138, RANBP2, MERTK, TMEM87B, EDAR, LOC283194, ANAPC1, TMEM72, TNFSF9, TUBB4A, HIPK3,
CD70, SAFB, USP36, TNFSF14, C3, GTF2F1, ACER1, ALKBH7, CLPP, PSPN, LINC00841, CBX2, CBX8, MAPK8, SOWAHC, SLC25A41, MIR3940, KHSRP, ZNF488, RASA3, CSNK1D, SLC20A1, FLJ42351, RPH3AL, LRRC18,
TUBD1, CHCHD5, POLR1B, TTL, CSGALNACT2, SH3RF3-AS1, RASGEF1A, MIR4265, SLC16A3, NRTN, ZNF487, BMS1P20, CBX4, ZNF22-AS1, DEPP1, RASSF4, ZNF22, FXYD4, MICOS13, HNRNPF, RPL36, HSD11B1L, ZNF239, SEPTIN10, RFLNB,
EHF, SFTPA1, MIR3973, SLC25A23, MIR5100, TMEM163, LOC100128568, BMS1, WDFY4, NDUFA11, TIMM23, MIR4266, VMAC, CAPS, RANBP3, GCC2, PRR22, DUS3L, VPS53, LINC00839, ZNF37BP, LONP1, CCDC40, C10orf71, ACSBG2,
LDLRAD3, GDF2, GDF10, RSU1P2, CYTH1, OGDHL, C10orf53, DRGX, RBP3, FUT6, CRB3, RFX2, VAV1, MBL2, ZNF33B, PTPRS, R3HDM1, ZNRF4, FUT3, FUT5, PGBD3, PEX11G, LOC100128573, SAXO5, PVALEF,
MIR1343, MLLT1, FJX1, TRIM44, APIP, AGMO, ANKAR, CD209, SLC18A3, CLEC4M, CHAT, MIR4267, SEPTIN9, CLEC4G, CLEC4GP1, LRRC4C, CD44, ERCC6, CATSPERD, ZNF358, MCOLN1, FCER2, PCP2, PET100, OSGEPL1,
XAB2, PDHX, CAMSAP3, MSMB, NCOA4, OR52N1, ASNSD1, SLC40A1, ORMDL1, PMS1, DENND1C, FLJ22184, LYPLA2P2, TRIM6, TRIM6-TRIM34, RET, EVI5L, TBC1D16, ARHGEF18, RETN, STXBP2, TRAPPC5, MCEMP1, PNPLA6, CTXN1,
TIMM44, SNAPC2, TGFBR3L, LRRC8E, MAP2K7

Low copy number (961):
MAP3K21, RHBDL3, NKAIN2, RPRD1A, TBC1D3B, JAKMIP2, CD177, SULT4A1, MIR4427, KCNK1, SYN3, SLC25A25-AS1, PTGES2-DT, PTGES2, ODF2, BBLN, TRUB2, COQ4, SLC27A4, GOLGA2, SWI5, MIR219B, CERCAM, URM1, MIR219A2,
ZBTB43, ZBTB34, LHX2, MIR601, CRB2, GAPVD1, OR1L8, OR1J4, OR1N1, OR1N2, OR1J2, OR1J1, OR1L4, MIR600HG, MIR600, STRBP, OR1L3, GPR21, OR1L1, ZBTB26, ZBTB6, JAKMIP2-AS1, COMMD5, GLE1, RALGPS1,
SLC35F3, NTPCR, PCNX2, ZER1, SLC25A25, NAIF1, EEIG1, DPM2, PIP5KL1, ST6GALNAC4, ST6GALNAC6, MIR3960, MIR2861, CDK9, FPGS, PTRH1, CFAP157, STXBP1, MIR3911, SH2D3C, TTC16, TOR2A, CIZ1, MIR3154, MIR199B,
ANGPTL2, RABEPK, HSPA5, NRON, LOC100129034, NR5A1, ADGRD2, SNORA65, ZNF79, RPL12, GOLGA1, ARPC5L, RPL35, WDR38, MIR181A2, MIR181B2, MIR181A2HG, PRLR, PTGS1, SNORD90, OR5C1, OR1K1, LHX6, MRRF, RBM18,
OR1B1, OR1L6, OR1Q1, NDUFA8, MORN5, DYNC2I2, SPTAN1, MEGF9, CDK5RAP2, XXYLT1, DOLK, SH3GLB2, LRRC8A, PHYHD1, SPOUT1, ENDOG, TBC1D13, ZDHHC12, LOC100506100, PKN3, AK1, MIR4672, ENG, NIBAN2, DNM1,
GDNF, NUP155, LRSAM1, MIR3650, OLFML2A, NEK6, PBX3, LIFR, MAPKAP1, EGFLAM-AS4, RANBP3L, SKP2, MIR580, LMBRD2, TTC33, PTGER4, SNORD72, RPL37, LOC100506548, SCAI, CAPSL, IL7R, RAD1, BRIX1, DNAJC21,
PDCL, RC3H2, LOC286189, CRAT, MROH2B, LOC100288842, PSMD5, MIGA2, FAAHP1, LOC646719, MVB12B, LINC00963, LINC02913, IER5L, KYAT1, NUP188, SET, ST8SIA1, SLC2A8, GARNL3, MTHFD1L, LCN2, RICTOR, PSMB7, OSMR,
PPP6C, NADK2, NR6A1, TTC23L, AGXT2, GGTA1P, ZNF16, LHFPL5, SRPK1, MIR4478, RABGAP1, DOLPP1, CLPS, ZNF7, FBXW2, CUTALP, PHF19, BRINP1, CPLANE1, TLR4, SLC1A3, PTPA, PRKAA1, ZBTB11-AS1, IMPG2,
TRMT10C, ARB2BP, ZBTB11, PDCL3P4, PCNP, AMACR, RXFP3, C1QTNF3, RPL24, BASP1-AS1, NEUROD2, STARD3, TCAP, PNMT, PGAP3, PPP1R1B, MIR4728, MIEN1, CDK12, SLC26A8, MAPK14, UGT3A2, SNRPN, ESRRG, DAB2,
TMED10P1, ZNF252P-AS1, ZNF252P, MIR4764, C5, TRAF1, GPC6, MIR147A, NIPBL, WDR70, C5orf22, MIR4279, MTMR12, TARS1, GOLPH3, ARHGAP42, CEP97, SENP7, GSN, OR5H15, BASP1, OR5H1, OR5H14, OR5AC2, EGFLAM,
UGT3A1, GSDMB, ZPBP2, GRB7, MED1, STAC2, RPL19, CACNB1, ARL5C, OR5H6, OR5K4, OR5H2, CARD6, FBXO47, LRRC37A11P, SPMAP1, MIR4727, SNORA21, CWC25, PIP4K2B, PSMB3, SELENOM, INPP5J, ZNF250, FOXRED2,
CNTRL, EIF3D, TIMP3, NBR1, CCDC200, TMEM106A, FYB1, OR5K1, GPR15, OR5K2, CLDND1, ST3GAL6-AS1, ST3GAL6, LINC01205, LINC00488, C3orf85, DPPA4, DPPA2, LOC401177, TTLL11, OGFRP1, TCF20, LOC340113, SUB1, RAB14,
MIR548H4, SLFN14, PEX12, SNORD7, NBR2, TFG, CDC50CP, TMEM98, MIR632, C17orf75, NXPE3, STOM, ISX, LMX1B, GABRR3, RIOX2, IKZF3, ORMDL3, SMTN, PLXDC1, FBXL20, LRRC3C, GSDMA, CSF3, PSMD3,
DROSHA, SPEF2, LASP1NB, LOC100131347, RPL23, NOS2, FNDC8, NLE1, RAD51D, SLC35G3, UNC45B, PLA2G3, SLFN12L, MIR3928, MIR3909, TOM1, RNF185, PATZ1, PIK3IP1, DRG1, LIMK2, FOXN1, UNC119, PIGS, ALDOC,
SPAG5, RSKR, SPAG5-AS1, SLC13A2, PPY2P, LYRM9, PYY2, PLCXD3, GJD3, IGFBP4, CRYBG3, PTGES3L, IFI35, AARSD1, RND2, VAT1, PTGES3L-AARSD1, RPL27, G6PC1, OR5K3, CPOX, HDAC9, HMGXB4, TBC1D23, TOMM70,
LNP1, ARL6, RNU12, ATP5MGL, CYB5R3, A4GALT, LOC100505782, KRT38, KRT31, KRT37, KRT34, KRTAP17-1, KRTAP16-1, LGALS9, ZFR, SLA, NPR3, KRTAP9-9, POLDIP3, KRT10-AS1, KRT26, KRT25, KRT27, KRT10, KRT28,
KRTAP4-4, KRTAP4-1, KRTAP4-5, KRTAP4-9, KRTAP4-6, KRTAP4-3, KRTAP4-2, KRT222, SMARCE1, KRT23, KRT39, KRT20, KRTAP3-1, KRT40, KRTAP3-2, KRTAP3-3, KRTAP1-5, KRT12, KRTAP9-2, KRTAP9-4, PSMD11, CDK5R1, LINC00879, AP2B1, CCL2,
CCL11, CCL8, ZNF207, IFITM4P, NFKBIZ, NR1D1, ZPLD1, RARA, CDC6, SNX29P2, FRMD3, MCM5, YWHAH-AS1, YWHAH, ZNF830, CCT6B, LIG3, RFFL, RAD51L3-RFFL, TMEM132E-DT, RASD2, NECTIN3-AS1, OR2T35, APOL6, TRAF4,
TLCD1, SNORD42A, SNORD4B, NEK8, SEBOX, VTN, VMA12, MIR4723, SLC46A1, SARM1, IFT20, TNFAIP1, TMEM97, KRT18P55, NLK, GAP43, CCL16, CCL23, TMPRSS7, SLC9C1, GCSAM, MIR567, C3orf52, TAGLN3, CCDC80,
RMP64, ZBED2, CCL15, SLC35A5, CD200R1, GTPBP8, CD200R1L, CCL18, CCL3, CFAP44-AS1, QTRT2, ZNF80, DRD3, TNS4, LYZL6, HEATR9, CCL5, PSME3, RUNDC1, AOC2, BECN1, AOC4P, AOC3, RAMP2, RAMP2-AS1,
LINC00671, COA3, VPS25, WNK4, CNTD1, AP1B1P1, RFPL2, RFPL3, RTCB, RFPL3S, GAS2L2, PGBDF, MMP28, RASL10B, TAF15, POLDIP2, LINC00636, RETNLB, NIT2, TMEM45A, SLFN5, ARFGAP3, GAST, HAP1, EIF1,
KRT15, KRT13, KRT32, KRT35, KRT19, KRT36, KRT42P, KRT16, P3H4, FKBP10, JUP, KRT17, NT5C3B, ODAD4, KLHL11, KLHL10, KRT33A, PRDM9, WSB1, MIR4522, TOP2A, LHX1, GALK2, MIR4716, COPS2,
NDUFAF4P1, KRTAP9-1, KRTAP4-12, KRTAP4-8, CCR7, KRTAP1-3, KRTAP4-7, GHDC, DNAJC7, NKIRAS2, CNP, ZNF385C, COL8A1, KRTAP9-8, MIR3921, CCL7, AA06, SPACA3, C9, MYO1D, HLA-F-AS1, KRT14, KRT9, LOC152225, THRA,
RAPGEFL1, WIPF2, TMEM132E, NECTIN3, C6, BLTP2, SDF2, RAB34, SUPT6H, RPL23A, SNORD42B, SNORD4A, PROCA1, MIR4732, MIR451B, ERAL1, MIR451A, MIR144, MIR4796, ABHD10, PLCXD2, CCL14, CCL15-CCL14, MIR4446, NAA50,
SPICE1, SIDT1, USF3, TIGIT, MIR568, CCL4, RDM1, ATP6V1A, PURPL, PMCHL1, SLC5A4, LOC339666, SLFN11, LINC00635, BBX, CCDC54, TRAT1, HHLA2, CIP2A, ACLY, CDH9, CD96, MIR2909, KRT24, GOLGA8DP,
DAB2IP, C1QTNF3-AMACR, KCNH4, HCRT, KAT2A, HSPB9, RAB5C, DHX58, STAT5B, LINC00974, MED24, MSL1, CASC3, BTLA, PACSIN2, PHLDB2, HMOX1, LASP1, DEPDC5, PISD, KRTAP4-11, TTLL1, APOL5, MB, PHF12,
DHRS13, FLOT2, TXN2, EZH1, TUBG1, COASY, PSMC3IP, MLX, CNTNAP1, TUBG2, CCR10, PLEKHH3, NAGLU, HSD17B1, CCDC191, ZBTB20-AS1, ZDHHC23, DZIP3, MRM1, DHRS11, ZNHIT3, PIGW, GGNBP2, FBXO7, C22orf42,
SLFN12, TBC1D3P5, ASAP2, LINC00882, IFT57, CFAP44, CD47, LOC340107, AATF, TSPO, MCAT, BIK, CCL13, CCL1, LSP1P3, CDH6, FAM222B, MYO18A, PIPOX, CRYBA1, SERHL, RETREG3, MIR5010, DCBLD2, RRP7A,
FAM227B, SFI1, GIT1, TP53I13, ABHD15, CORO6, PEX26, TUBA8, CAVIN1, ATG3, SLFN13, MYH15, CD200, LARGE-AS1, MORC1, TG, STAT3, CBLB, TTLL12, DENND1A, KRTAP9-3, SLC45A2, PRR14L, SEZ6, ATP6V0A1,
BOC, PARVG, ANKRD13B, BPIFC, PNPLA3, KRT33B, STAT5A, FAM153B, MIR423, MIR3184, SLC6A4, NSRP1, BLMH, ADGRG7, ABI3BP, FILIP1L, CMSS1, EFCAB6-AS1, GOSR1, DNAJA2, ALCAM, KRTAP1-1, RBFOX2, APOL2, NUFIP2,
NETO2, RTL6, GTSE1-DT, PKDREJ, MIR648, CDPF1, TRMU, GTSE1, FLJ41941, TTC38, HSFY1P1, SLC5A1, SAMM50, SUPT3H, TBC1D29P, LARGE1, TMIGD1, PPARA, CPD, PDZD2, CECR2, N4BP1, ATP6V1E1, RNA5SP411, HDIP1,
MYLK3, VPS35, ORC6, ABCC11, MIR3134, SIAH1, LOC100507577, APOL1, MIR4523, LINC00229, LINC00207, C7, MIR3198-1, UPK3A, MIR4762, PPM1L, GRAMD1C, WNT7B, NUP50-DT, KIAA0930, MIR1249, LINC00899, PRR34-AS1, LOC730668, PRR34,
CECR3, MIR4763, MIRLET7B, MIRLET7A3, SH3GL1P2, TUBBP5, HDHD5-AS1, TMEM121B, PHKB, MPPED1, EFCAB5, LINC02167, GPT2, KSR1, LOC100130700, MICAL3, BID, SMC1B, RIBC2, EIF4ENIF1, UBE2MP1, MIR3619, C16orf78, CBLN1, GUCA1C,
CRLF3, ADA2, LOC283914, IL17RA, CECR7, GUSBP1, BRCA1, ANKRD26P1, APOL3, NFAM1, EPHA6, LOC146481, LONP2, ARGFXP2, RHOT1, ABCC12, PARVB, TAS2R43, LRRC37BP1, HDHD5, ITFG1, PNPLA5, UNC5C, SHCBP1, SH3RF3,
BCL2L13, KRTAP2-4, TAOK1, GAB4, CERK, NUP50, RRP7BP, MIRLET7BHG, RABL2B, USP18, MYO10, SHISAL1, CDH18, KRTAP2-3, SIRAL2, GMEB2, ATXN10, SSH2, ADAMTS12, LINC00898, OR11H12, SH3GL1P1, SUZ12, LRRC37B, FBLN1,
GRAMD4, APOL4, CDH10, PTPRT, SERHL2, LOC642426, ARHGAP8, TEFM, KRTAP2-2, CDH12, TBC1D3H, CELSR1, MIR4733, GPER1, DPRXP4, ADAP2, EFCAB6, SCUBE1, KIR3DL2, ATAD5, GPHRB, GJA8, FBLN2, COPRS, UTP6,
FANCA, CACNA1C, BRD7, ADCY7, HEATR3, CNEP1R1, PHF21B, RIN3, RNF135, ARHGAP22, PRH1-PRR4, MIR5087, KRTAP2-1, RBM34, MIR3201, LINC01132, XKR3, ACR, MIR4753, LINC01354, MAPK8IP2, MIR1537, IRF2BP2, COA6, TENT4B,
MIR193A, MIR365B, MIR4725, ERO1B, NID1, MAP10, LINC01347, SUZ12P1, B3GALNT2, MIR4671, SYCE3, KLHDC7B, ARSA, TUBB3, SPIRE2, MC1R, CENPBD1P, TCF25, DEF8, LOC90834, LINC00184, LYST, SCO2, MYO19, JAK2,
HEATR1, LGALS8-AS1, EDARADD, LOC284933, TBCE, MIR4724, PRDM7, MCF2L, GGPS1, ARID4B, LINC00477
